Disease: Acute Erythroblastic Leukemia
Species: Homo sapiens
Database: DisGeNET, curated associations
UMLS: C0023440
Class: Neoplastic Process

Associated genes (4):
- EPOR (erythropoietin receptor): score 0.37; UNIPROT; 0 papers
- CAD (carbamoyl-phosphate synthetase 2, aspartate transcarbamylase, and dihydroorotase): score 0.30; CTD; 1 papers
- DHODH (dihydroorotate dehydrogenase (quinone)): score 0.30; CTD; 1 papers
- UMPS (uridine monophosphate synthetase): score 0.30; CTD; 1 papers
